positive regulation of inhibitory synapse assembly
Macaca mulatta, Gene Ontology annotations

Any process that activates or increases the frequency, rate or extent of inhibitory synapse assembly.

Identifier: GO:1905704
Synonyms: positive regulation of inhibitory synapse formation; up regulation of inhibitory synapse assembly; up regulation of inhibitory synapse formation; up-regulation of inhibitory synapse assembly; up-regulation of inhibitory synapse formation; upregulation of inhibitory synapse assembly
Parent terms: is a positive regulation of synapse assembly; is a regulation of inhibitory synapse assembly
Regulates: positively regulates inhibitory synapse assembly
Aspect: biological process
Evidence codes: IEA electronic annotation

Genes annotated directly (2):
- SEMA4A (semaphorin 4A): involved in, IEA
- SEMA4D (semaphorin 4D): involved in, IEA
